protein5
Homo sapiens, Harmonizome dataset GeneRIF Biological Term Annotations

Set type: biological term
Association: gene-biological term associations from literature-supported statements describing functions of genes
Measurement: association by literature curation

Genes (14):
ADAM9, ALB, ANXA2, APOA1, EIF4G2, ENO1, FABP5, GNAI3, IFIH1, IGFBP5, SERPINB4, TMPRSS5, TP53, TRIM5
